# mannose-ethanolamine phosphotransferase activity (GO:0051377)

Organism: Mus musculus
Source: miEAA, GO Annotations indirect mature

microRNAs (1):
- mmu-miR-24-3p
